Organism: Sus scrofa
Source: Gene Ontology annotations
Aspect: biological process
Evidence codes: IEA electronic annotation

Genes annotated directly (1):
- ACE2 (angiotensin converting enzyme 2): involved in, IEA

GO term: angiotensin-mediated drinking behavior
The drinking behavior that is mediated by the action of angiotensin in the brain. Angiotensin stimulates the brain centers that control thirst.
Identifier: GO:0003051
Synonyms: angiotensin mediated drinking behavior
Parent terms: is a drinking behavior; part of brain renin-angiotensin system
